Methylmalonic Aciduria
Homo sapiens, SMPDB, Enrichment Map gene sets

Identifier: SMP0000200

Genes (28):
- BCKDHB (branched chain keto acid dehydrogenase E1 subunit beta)
- ALDH2 (aldehyde dehydrogenase 2 family member)
- AUH (AU RNA binding methylglutaconyl-CoA hydratase)
- ACADS (acyl-CoA dehydrogenase short chain)
- ACADSB (acyl-CoA dehydrogenase short/branched chain)
- HIBADH (3-hydroxyisobutyrate dehydrogenase)
- ECHS1 (enoyl-CoA hydratase, short chain 1)
- MCCC2 (methylcrotonyl-CoA carboxylase subunit 2)
- ACADM (acyl-CoA dehydrogenase medium chain)
- DBT (dihydrolipoamide branched chain transacylase E2)
- DLD (dihydrolipoamide dehydrogenase)
- AOX1 (aldehyde oxidase 1)
- HMGCL (3-hydroxy-3-methylglutaryl-CoA lyase)
- ACAD8 (acyl-CoA dehydrogenase family member 8)
- BCAT1 (branched chain amino acid transaminase 1)
- PCCB (propionyl-CoA carboxylase subunit beta)
- ACAT1 (acetyl-CoA acetyltransferase 1)
- HSD17B10 (hydroxysteroid 17-beta dehydrogenase 10)
- ABAT (4-aminobutyrate aminotransferase)
- HIBCH (3-hydroxyisobutyryl-CoA hydrolase)
- HMGCS2 (3-hydroxy-3-methylglutaryl-CoA synthase 2)
- ACAA2 (acetyl-CoA acyltransferase 2)
- OXCT1 (3-oxoacid CoA-transferase 1)
- ALDH6A1 (aldehyde dehydrogenase 6 family member A1)
- IVD (isovaleryl-CoA dehydrogenase)
- BCKDHA (branched chain keto acid dehydrogenase E1 subunit alpha)
- PCCA (propionyl-CoA carboxylase subunit alpha)
- MCCC1 (methylcrotonyl-CoA carboxylase subunit 1)
